regulation of striated muscle tissue development
Rattus norvegicus, Gene Ontology annotations

Any process that modulates the frequency, rate or extent of striated muscle development.

Identifier: GO:0016202
Parent terms: is a regulation of muscle organ development; is a regulation of muscle tissue development
Regulates: regulates striated muscle tissue development
Child terms with annotated genes: negative regulation of striated muscle tissue development (15); positive regulation of striated muscle tissue development (25); regulation of skeletal muscle tissue development (31); regulation of cardiac muscle tissue development (5)
Aspect: biological process
Evidence codes: IEA electronic annotation; ISO sequence orthology

Genes annotated directly (1):
- Rpl3l (ribosomal protein L3-like): involved in, IEA; ISO

Genes annotated directly: acts upstream of or within, ISO (4):
Cenpf, Lox, Smad3, Tgfb1

Further genes annotated to more specific terms (44):
Mtm1, Nras, Wnt10b, Sox15, Actn3, Myf6, Igf2, Jph2, Fgf8, Luc7l1, Lef1, Gja1, Erbb3, Tsc22d3, Bmp4, Adrb2, Shh, Ctnnb1, Megf10, Myf5, Mef2c, Myog, Shox2, Bcl2, Tcf7l2,
Myod1, Prkaa1, Mir214, Usp19, Ybx3, Mrtfb, Wnt3a, Acvr1, Dll1, Sirt2, Hdac7, Bdnf, Lmod3, Fgf3, Cdon, Hmgcr, Twist1, Creb1, Rps6kb1
